# PMC2723867__F1

Organism: Homo sapiens
Source: Harmonizome dataset PFOCR Pathway Figure Associations 2023
Set type: pathway

Dynamics of Membrane Trafficking Downstream of B and T Cell Receptor Engagement: Impact on Immune Synapses (Pathway Figure Optical Character Recognition, )

Genes (13):
PLCG2, APC, CDC42, ICAM1, FYN, LCK, ZAP70, LYN, RAC2, RAC1, BLNK, CD19, BCR

Study: PMC2723867
Link: https://pfocr.wikipathways.org/figures/PMC2723867__F1.html
